# H3K4me3_H9 (part 1 of 3)

Organism: Homo sapiens
Source: Harmonizome dataset Roadmap Epigenomics Histone Modification Site Profiles
Set type: histone modification site profile
Association: gene-histone modification site profile associations by modification of histone near gene in cell or tissue
Measurement: histone DNA-binding by ChIP-seq

Genes (7397):
A4GALT, AACS, AAGAB, AAMP, AAR2, AARD, AARSD1, AASDH, AASDHPPT, AASS, ABAT, ABCA3, ABCA5, ABCA7, ABCB10, ABCB4, ABCB7, ABCB8, ABCB9, ABCC3, ABCC4, ABCC5, ABCC6, ABCC6P1, ABCC8,
ABCD2, ABCD3, ABCE1, ABCG2, ABCG4, ABHD10, ABHD11, ABHD12B, ABHD13, ABHD14B, ABHD17C, ABHD18, ABHD2, ABHD5, ABHD6, ABITRAM, ABL1, ABLIM2, ABLIM3, ABO, ABRACL, ABRAXAS1, ABTB1, ACACA, ACAD10,
ACAD11, ACAD9, ACADL, ACADS, ACADSB, ACAN, ACAT1, ACAT2, ACBD3, ACBD4, ACBD5, ACE, ACER2, ACER3, ACHE, ACIN1, ACO1, ACOT1, ACOT12, ACOT13, ACOT4, ACOT8, ACOX1, ACOX3, ACOXL,
ACP1, ACP5, ACP7, ACRBP, ACSF2, ACSL1, ACSM3, ACSS1, ACTA1, ACTA2, ACTC1, ACTL6B, ACTL9, ACTN2, ACTN3, ACTR10, ACTR2, ACTR3, ACTR3C, ACTR5, ACVR1, ACVR1C, ACVR2A, ACVRL1, ACYP2,
ADAM11, ADAM15, ADAM17, ADAM19, ADAM23, ADAM33, ADAM9, ADAMTS10, ADAMTS14, ADAMTS16, ADAMTS18, ADAMTS19, ADAMTS3, ADAMTS5, ADAMTSL1, ADAMTSL3, ADAMTSL4, ADAMTSL5, ADAP1, ADAP2, ADARB1, ADAT1, ADAT2, ADAT3, ADCK1,
ADCK2, ADCY1, ADCY2, ADCY6, ADCY8, ADCY9, ADCYAP1R1, ADD1, ADD2, ADD3, ADGB, ADGRA1, ADGRA2, ADGRG6, ADGRL1, ADGRL4, ADGRV1, ADH5, ADI1, ADIPOR2, ADISSP, ADK, ADM2, ADORA2A-AS1, ADORA2B,
ADPGK, ADPRH, ADPRM, ADRA1A, ADRA1B, ADRA1D, ADRA2C, ADRB2, ADRM1, ADSS1, AEBP1, AFAP1L1, AFAP1L2, AFDN, AFDN-DT, AFG1L, AFG2A, AFG3L1P, AFG3L2, AFTPH, AGAP2, AGBL2, AGBL3, AGBL4, AGFG2,
AGGF1, AGK, AGL, AGO3, AGO4, AGPAT2, AGPAT3, AGPS, AGTPBP1, AGTR1, AHCTF1, AHCY, AHDC1, AHI1, AHI1-DT, AHNAK2, AHSA1, AHSA2P, AIDA, AIFM1, AIFM2, AIFM3, AIG1, AIMP2, AIP,
AIRE, AK1, AK7, AK8, AK9, AKAIN1, AKAP10, AKAP11, AKAP13, AKAP5, AKAP7, AKAP8, AKAP9, AKIP1, AKR1B1, AKR7A2, AKR7A3, AKT1, AKT1S1, AKTIP, ALDH1A2, ALDH1A3, ALDH1L1, ALDH3A2, ALDH5A1,
ALDH6A1, ALDOA, ALDOC, ALG1, ALG10, ALG10B, ALG11, ALG12, ALG14, ALG2, ALG6, ALG8, ALKAL1, ALKBH1, ALKBH3, ALKBH4, ALKBH6, ALKBH8, ALOX12, ALOX15, ALOX5, ALPL, ALS2, ALX4, AMACR,
AMDHD1, AMIGO1, AMIGO2, AMMECR1L, AMN1, AMOT, AMZ2, AMZ2P1, ANAPC1, ANAPC10, ANAPC13, ANAPC15, ANAPC16, ANAPC2, ANAPC4, ANGEL2, ANGPTL4, ANK1, ANK2, ANKEF1, ANKH, ANKHD1, ANKHD1-EIF4EBP3, ANKIB1, ANKK1,
ANKLE2, ANKMY1, ANKMY2, ANKRA2, ANKRD12, ANKRD13A, ANKRD13C, ANKRD13D, ANKRD16, ANKRD17, ANKRD18B, ANKRD18DP, ANKRD20A8P, ANKRD26, ANKRD28, ANKRD29, ANKRD31, ANKRD33, ANKRD33B, ANKRD34A, ANKRD34C, ANKRD36, ANKRD36B, ANKRD37, ANKRD39,
ANKRD40, ANKRD42, ANKRD44, ANKRD46, ANKRD49, ANKRD9, ANKS1A, ANKS1B, ANKS3, ANKZF1, ANO1, ANO10, ANO3, ANO5, ANO7, ANPEP, ANTKMT, ANXA2, ANXA3, ANXA4, ANXA5, ANXA6, ANXA7, AOPEP, AOX1,
AP1AR, AP1B1, AP1G1, AP1M1, AP1M2, AP1S2, AP1S3, AP3B1, AP3B2, AP3M1, AP3M2, AP3S1, AP4B1, AP4E1, AP5M1, AP5S1, AP5Z1, APAF1, APBA1, APBB1IP, APBB3, APCDD1, APCDD1L, APEX2, APH1B,
APIP, APLF, APLN, APLP2, APMAP, APOBEC3C, APOM, APOO, APOOL, APPL1, APRT, APTX, AQP11, AQP3, AQP5, ARAP2, ARAP3, ARC, AREL1, ARF1, ARFGEF1, ARFGEF2, ARFIP1, ARFIP2, ARFRP1,
ARHGAP1, ARHGAP10, ARHGAP11A, ARHGAP11B, ARHGAP12, ARHGAP18, ARHGAP22, ARHGAP24, ARHGAP26, ARHGAP33, ARHGAP36, ARHGAP4, ARHGAP40, ARHGAP42, ARHGAP5, ARHGAP6, ARHGDIA, ARHGDIG, ARHGEF10, ARHGEF10L, ARHGEF11, ARHGEF12, ARHGEF16, ARHGEF17, ARHGEF18,
ARHGEF28, ARHGEF37, ARHGEF40, ARHGEF7, ARID4A, ARIH1, ARIH2, ARIH2OS, ARK2N, ARL1, ARL11, ARL14EP, ARL15, ARL16, ARL2, ARL2-SNX15, ARL2BP, ARL5B, ARL6, ARL6IP6, ARMC2, ARMC3, ARMC5, ARMC6, ARMC7,
ARMC8, ARMC9, ARMCX4, ARMH4, ARNT, ARNT2, ARPC1A, ARPC1B, ARPC2, ARPC5, ARPIN, ARPIN-AP3S2, ARRB1, ARRDC1, ARRDC2, ARRDC4, ARSA, ARSI, ARSJ, ARSK, ART5, ARV1, ASAH2B, ASAP2, ASAP3,
ASB1, ASB13, ASB16-AS1, ASB3, ASB6, ASB8, ASCC2, ASCC3, ASCL1, ASCL2, ASF1A, ASF1B, ASH2L, ASIC2, ASPG, ASPH, ASPHD2, ASPM, ASPNAT, ASTE1, ASXL1, ASXL2, ASXL3, ATAD1, ATAD3A,
ATAD3B, ATAD5, ATE1, ATF1, ATF6, ATF7IP, ATG10, ATG101, ATG12, ATG13, ATG14, ATG16L2, ATG2B, ATG4A, ATG4C, ATG4D, ATG9A, ATL2, ATM, ATOH1, ATOSA, ATOSB, ATOX1, ATP10A, ATP10D,
ATP11B, ATP12A, ATP13A2, ATP1A1-AS1, ATP1A2, ATP1A3, ATP23, ATP2A2, ATP2A3, ATP2B2, ATP2C2, ATP5F1C, ATP5MC1, ATP5MC2, ATP5MC3, ATP5ME, ATP5MJ, ATP5MK, ATP5PB, ATP5PD, ATP5PO, ATP6AP1, ATP6AP2, ATP6V0A2, ATP6V0A4,
ATP6V0D1, ATP6V1C1, ATP6V1C2, ATP6V1G2, ATP6V1H, ATP8A1, ATP8A2, ATP8B1, ATP8B3, ATP8B5P, ATP9A, ATP9B, ATPAF1, ATR, ATRAID, ATRIP, ATRNL1, ATXN10, ATXN7L1, AUNIP, AUP1, AURKA, AURKAIP1, AUTS2, AVEN,
AVPI1, AXDND1, AXL, B3GALNT2, B3GALT5-AS1, B3GAT3, B3GNT1, B3GNT3, B3GNT4, B3GNT7, B4GALNT2, B4GALNT3, B4GALNT4, B4GALT1, B4GALT6, B9D2, BAALC, BABAM2, BACE1, BAG4, BAIAP2, BAIAP3, BANF1, BANP, BAP1,
BARD1, BASP1, BASP1-AS1, BATF2, BATF3, BAZ2B, BBIP1, BBLN, BBOF1, BBS1, BBS10, BBS12, BBS2, BBS4, BBS5, BBS7, BBS9, BCAM, BCAN, BCAP29, BCAS2, BCAS3, BCAS4, BCAT2, BCCIP,
BCKDHA, BCKDHB, BCL11A, BCL11B, BCL2, BCL2L12, BCL2L13, BCL2L2, BCL2L2-PABPN1, BCL6B, BCL9L, BCO1, BCS1L, BDH2, BDKRB2, BDP1, BEAN1, BEND5, BEND6, BET1, BGN, BHLHE23, BHMT, BICC1, BICD1,
BICD2, BICDL1, BIK, BIN3, BIRC2, BIRC3, BKGD, BLM, BLMH, BLOC1S3, BLOC1S5, BLOC1S5-TXNDC5, BLOC1S6, BLTP2, BLTP3A, BLVRA, BLZF1, BMAL1, BMF, BMP2K, BMP3, BMP8A, BMP8B, BMPER, BMPR2,
BMS1, BMS1P4, BNC1, BNC2, BNIP3, BOD1L1, BOK-AS1, BOLA3, BOLA3-DT, BOP1, BORCS7, BORCS7-ASMT, BPGM, BPHL, BPNT1, BPNT2, BRAF, BRAP, BRCA1, BRCA2, BRCC3, BRD3, BRD8, BRD9, BRF1,
BRINP2, BRIX1, BROX, BRPF3, BRWD1, BSDC1, BSN, BSN-DT, BTAF1, BTBD10, BTBD17, BTBD6, BTBD7, BTBD9, BTD, BTF3, BTF3L4, BTG2, BTN2A1, BTN2A3P, BTN3A1, BTN3A2, BTRC, BUB1, BUD13,
BYSL, BZW1, BZW2, C10orf53, C11orf24, C11ORF48, C11orf52, C11orf65, C11orf68, C11orf71, C11orf91, C12orf43, C12orf56, C12orf60, C14orf119, C14orf132, C14orf93, C15orf40, C15orf61, C16orf46, C16orf86, C16orf95, C17orf100, C18ORF21, C19orf25,
C19orf33, C19orf44, C19orf47, C19orf73, C19orf81, C1D, C1GALT1, C1GALT1C1, C1orf115, C1orf122, C1orf159, C1orf174, C1orf210, C1orf220, C1orf35, C1orf52, C1orf53, C1orf54, C1orf56, C1orf74, C1orf87, C1QTNF1, C1QTNF12, C1QTNF2, C1QTNF6,
C1R, C21orf58, C21orf91, C22orf23, C22orf39, C2CD2, C2CD3, C2CD4C, C2CD5, C2orf42, C3orf38, C3orf52, C3orf62, C3orf70, C3orf80, C4orf36, C5orf15, C5orf22, C5orf52, C6orf118, C6orf120, C6orf52, C6orf89, C7orf57, C8orf33,
C8orf48, C8orf82, C9orf43, C9orf72, C9orf78, CA12, CA13, CA14, CA2, CA3, CA5B, CA7, CA8, CAB39L, CABCOCO1, CABLES2, CABP1, CABP7, CABYR, CACFD1, CACNA1A, CACNA1C, CACNA1D, CACNA1H, CACNA2D1,
CACNB2, CACNG4, CACTIN-AS1, CADM4, CADPS2, CALB2, CALCOCO1, CALCOCO2, CALHM2, CALR3, CALU, CAMK1, CAMK1D, CAMK1G, CAMK2B, CAMK2D, CAMK2G, CAMK2N2, CAMK4, CAMKK1, CAMKMT, CAMLG, CAMSAP1, CAMSAP2, CAMTA1,
CAMTA2, CAND1, CANT1, CAP1, CAPN10, CAPN15, CAPN5, CAPN7, CAPRIN2, CAPS2, CAPZA1, CARD10, CARD11, CARD8-AS1, CARF, CARINH, CARMIL2, CARMIL3, CARNS1, CARTPT, CASC15, CASC2, CASD1, CASK, CASP8AP2,
CASTOR1, CASTOR3P, CAT, CATSPER4, CATSPERZ, CAVIN3, CBLC, CBLN1, CBLN4, CBX3, CBX6, CBX7, CBX8, CBY1, CC2D1B, CC2D2A, CCBE1, CCDC102A, CCDC107, CCDC121, CCDC122, CCDC124, CCDC13, CCDC134, CCDC137,
CCDC14, CCDC15, CCDC150, CCDC159, CCDC163, CCDC167, CCDC169, CCDC169-SOHLH2, CCDC170, CCDC171, CCDC174, CCDC175, CCDC178, CCDC180, CCDC181, CCDC28A, CCDC3, CCDC34, CCDC38, CCDC39, CCDC43, CCDC51, CCDC57, CCDC59, CCDC6,
CCDC63, CCDC68, CCDC81, CCDC82, CCDC83, CCDC85C, CCDC87, CCDC88C, CCDC9, CCDC93, CCKBR, CCL2, CCN3, CCNA1, CCNC, CCND2, CCNE1, CCNE2, CCNF, CCNG2, CCNI, CCNO, CCNQ, CCNT2, CCS,
CCSER2, CCT6A, CCT6A2P, CCT6B, CCT7, CCZ1, CCZ1B, CD164, CD24, CD274, CD2AP, CD2BP2, CD300A, CD300C, CD302, CD320, CD34, CD38, CD4, CD40, CD47, CD55, CD58, CD59, CD74,
CD8B, CD99, CD99L2, CDA, CDADC1, CDC123, CDC14A, CDC14B, CDC20B, CDC23, CDC25C, CDC26, CDC27, CDC37, CDC37L1, CDC40, CDC42BPB, CDC42BPG, CDC42EP5, CDC42SE1, CDC50A, CDCA2, CDCA3, CDCA4, CDCA5,
CDCA7, CDCP1, CDH10, CDH11, CDH18, CDH23, CDH24, CDH9, CDHR1, CDHR2, CDIN1, CDIPT, CDK1, CDK11A, CDK11B, CDK13, CDK19, CDK2, CDK2AP2, CDK5R2, CDK5RAP1, CDK5RAP3, CDK7, CDK8, CDK9,
CDKAL1, CDKL2, CDKL3, CDKL5, CDKN1A, CDKN2AIP, CDKN2B, CDKN2D, CDNF, CDPF1, CDS1, CDT1, CDYL2, CEBPA, CEBPD, CEBPG, CEBPZ, CECR3, CELF3, CELF6, CELSR2, CELSR3, CEMIP2, CENATAC, CENPBD1P,
CENPC, CENPE, CENPF, CENPH, CENPK, CENPL, CENPM, CENPO, CENPP, CENPQ, CEP104, CEP112, CEP126, CEP131, CEP152, CEP162, CEP170B, CEP19, CEP192, CEP20, CEP250, CEP290, CEP295, CEP350, CEP41,
CEP44, CEP55, CEP57, CEP57L1, CEP63, CEP68, CEP70, CEP76, CEP78, CEP83, CEP89, CER1, CERCAM, CERK, CERKL, CERS5, CES1P1, CES3, CETN3, CFAP119, CFAP144, CFAP157, CFAP161, CFAP206, CFAP20DC,
CFAP210, CFAP221, CFAP251, CFAP263, CFAP276, CFAP299, CFAP300, CFAP36, CFAP410, CFAP418, CFAP43, CFAP44, CFAP46, CFAP47, CFAP57, CFAP58, CFAP61, CFAP65, CFAP70, CFAP73, CFAP74, CFAP90, CFAP91, CFAP95, CFDP1,
CFL1P1, CFTR, CGGBP1, CGNL1, CHAC1, CHAD, CHAF1B, CHAMP1, CHCHD2, CHCHD3, CHCHD4, CHCHD5, CHCHD6, CHD5, CHD6, CHD8, CHD9, CHDH, CHEK2, CHERP, CHGA, CHGB, CHIC1, CHIC2, CHKB,
CHKB-CPT1B, CHLSN, CHM, CHMP1A, CHMP2B, CHMP3, CHMP4C, CHN1, CHN2, CHP2, CHPT1, CHRAC1, CHRDL1, CHRDL2, CHRNA4, CHRNA7, CHRNA9, CHRNB4, CHST13, CHST4, CHST6, CHST9, CHSY3, CHTF18, CIAO1,
CIAO2B, CIAO3, CIAPIN1, CIART, CIB1, CIBAR1, CIBAR1-DT, CIDEA, CIDECP1, CILP2, CIMAP3, CIMIP1, CIMIP6, CINP, CIP2A, CIPC, CIRSR, CISD2, CISH, CIT, CITED1, CITED2, CITED4, CIZ1, CKAP2,
CKAP2L, CKAP4, CKLF, CKLF-CMTM1, CKMT2, CLASP1, CLCN2, CLCN3, CLCN4, CLCN6, CLCN7, CLDN1, CLDN19, CLDN23, CLDN3, CLEC2L, CLHC1, CLIC3, CLIP1, CLIP3, CLIP4, CLMB, CLMN, CLMP, CLN5,
CLNS1A, CLOCK, CLP1, CLPB, CLPSL2, CLPTM1L, CLSTN3, CLTB, CLTC, CLTCL1, CLU, CLUH, CLUHP3, CLUL1, CLVS1, CLVS2, CLXN, CLYBL, CMC1, CMC2, CMC4, CMIP, CMPK1, CMPK2, CMSS1,
CMTM2, CMTM4, CMTM8, CMTR1, CMYA5, CNDP2, CNEP1R1, CNN3, CNOT1, CNOT10, CNOT11, CNOT4, CNOT6, CNOT6L, CNOT7, CNOT9, CNP, CNPY1, CNPY2, CNPY4, CNST, CNTLN, CNTN2, CNTN4, CNTN5,
CNTNAP2, CNTNAP3, CNTNAP3B, CNTNAP4, CNTNAP5, COA1, COA4, COA5, COA6, COBL, COBLL1, COCH, COG1, COG2, COG3, COG7, COG8, COL14A1, COL15A1, COL16A1, COL1A2, COL21A1, COL22A1, COL24A1, COL25A1,
COL26A1, COL4A2, COL4A3, COL4A4, COL6A2, COL6A5, COL7A1, COLCA1, COLEC11, COLEC12, COLGALT1, COLQ, COMMD1, COMMD10, COMMD2, COMMD3, COMMD3-BMI1, COMMD6, COMMD8, COMMD9, COP1, COPA, COPB1, COPB2, COPE,
COPG1, COPG2, COPS2, COPS4, COPS7B, COPZ1, COQ10B, COQ2, COQ3, COQ4, COQ6, COQ7, COQ8A, COQ8B, COQ9, CORO1A, CORO1C, CORO2A, CORO2B, COTL1, COX10, COX11, COX14, COX16, COX17,
COX18, COX20, COX4I1, COX5B, COX6A1, COX6A2, COX7A2, COX7A2L, COXFA4, COXFA4L3, CPAMD8, CPEB1, CPEB3, CPEB4, CPED1, CPLANE1, CPLANE2, CPLX3, CPNE2, CPNE7, CPNE8, CPQ, CPSF2, CPSF3, CPSF4,
CPSF7, CPT1C, CPTP, CPVL, CR1, CR2, CRABP2, CRACDL, CRACR2A, CRACR2B, CRB2, CRBN, CREB1, CREB3, CREBBP, CREBL2, CREG1, CRELD1, CRELD2, CRIM1, CRIP1, CRIP2, CRIP3, CRISPLD1, CRISPLD2,
CRK, CRLF3, CRMA, CROT, CRPPA, CRTC1, CRTC3, CRYBB2P1, CRYGN, CRYL1, CRYZ, CSAD, CSDC2, CSGALNACT2, CSK, CSNK1D, CSNK1G1, CSNK2A2, CSPG4, CSRP1, CST3, CST6, CSTF1, CSTF2, CSTF2T,
CSTPP1, CT62, CTAGE7P, CTBS, CTDP1, CTDSP1, CTDSPL, CTDSPL2, CTNNA2, CTNNBIP1, CTNNBL1, CTNND2, CTNS, CTR9, CTSB, CTSD, CTSH, CTSL, CTSO, CTSZ, CTTN, CTU1, CTU2, CTXN1, CTXN2,
CUL9, CUTC, CWC15, CWC22, CWC25, CWF19L2, CWH43, CX3CL1, CXCL1, CXCL2, CXCL3, CXCL6, CXCR4, CXorf58, CXXC4, CYB561, CYB561A3, CYB5D2, CYB5R1, CYB5R2, CYB5R3, CYB5R5, CYGB, CYP24A1, CYP2J2,
CYP2U1, CYP39A1, CYP46A1, CYP4V2, CYP4X1, CYP51A1, CYP7B1, CYRIA, CYRIB, CYS1, CYSTM1, CYTH1, CYTL1, CZIB, D21S2088E, D2HGDH, DAAM2, DACH2, DACT2, DAGLA, DAGLB, DAP, DAP3, DAPK2, DAPK3,
DARS1, DAW1, DBF4, DBI, DBNDD1, DBX2, DCAF1, DCAF11, DCAF12L1, DCAF12L2, DCAF15, DCAF16, DCAF17, DCAF4, DCAF6, DCAKD, DCBLD1, DCBLD2, DCDC1, DCHS1, DCHS2, DCLRE1B, DCP1A, DCPH1, DCPS,
DCTN5, DCTN6, DCUN1D3, DDB1, DDHD2, DDI2, DDIT4L, DDTL, DDX10, DDX11, DDX11L2, DDX12P, DDX18, DDX19A, DDX23, DDX24, DDX31, DDX41, DDX42, DDX46, DDX49, DDX5, DDX50, DDX51, DDX52,
DDX54, DDX55, DDX59, DDX6, DDX60, DDX60L, DECR2, DEDD, DEF6, DEMA1, DENND1B, DENND2C, DENND3, DENND4A, DENND5A, DENND5B, DENND6B, DENR, DEPDC4, DEPDC5, DERA, DERL1, DERL2, DERL3, DES,
DESI1, DESI2, DET1, DEUP1, DFFB, DGAT1, DGAT2, DGCR2, DGCR6, DGCR6L, DGKD, DGKE, DGKI, DGKQ, DGKZ, DHCR7, DHDDS, DHDH, DHFR2, DHH, DHODH, DHPS, DHRS1, DHRS12, DHRS13,
DHRS3, DHRS4, DHRS4L1, DHRS4L2, DHTKD1, DHX29, DHX30, DHX35, DHX36, DHX38, DHX57, DIAPH3, DICER1, DICER1-AS1, DIMT1, DIP2A, DIPK1A, DIPK1B, DIPK1C, DIRAS1, DIRAS2, DIRC3, DIS3, DISC1, DISP1,
DISP2, DKK1, DKK2, DKK4, DLD, DLG1, DLG3, DLG5, DLK1, DLL1, DLL3, DLX4, DMAC2, DMAP1, DMRT1, DMRT3, DMWD, DMXL1, DMXL2, DNAAF10, DNAAF11, DNAAF19, DNAAF3, DNAAF4-CCPG1, DNAAF8,
DNAAF9, DNAH10, DNAH11, DNAH12, DNAH3, DNAH6, DNAH7, DNAH8, DNAI2, DNAI3, DNAI4, DNAI7, DNAJA1, DNAJA3, DNAJB14, DNAJB2, DNAJB4, DNAJB9, DNAJC10, DNAJC13, DNAJC17, DNAJC19, DNAJC24, DNAJC25, DNAJC25-GNG10,
DNAJC27, DNAJC27-AS1, DNAJC28, DNAJC3, DNAJC30, DNAJC5, DNASE1L1, DNER, DNHD1, DNLZ, DNM1P46, DNM3, DNMBP, DNPEP, DNPH1, DOC2B, DOCK1, DOCK11, DOCK2, DOCK5, DOCK7, DOCK8, DOCK9, DOK1, DOK4,
DOK5, DOK7, DOLPP1, DONSON, DPCD, DPH2, DPH3, DPH5, DPH6, DPM1, DPM3, DPP6, DPP7, DPP8, DPP9, DPY19L2, DPY19L2P2, DPY19L2P4, DPY19L3, DPY19L4, DPYD, DPYS, DPYSL4, DPYSL5, DQX1,
DRAM2, DRAP1, DRAXIN, DRC1, DRC11, DRC2, DRD1, DRD5, DRG1, DROSHA, DSCAM, DSEL, DSG2, DSN1, DSTN, DSTYK, DTWD1, DTWD2, DTX2, DTX3L, DTYMK, DUS1L, DUS3L, DUS4L, DUSP1,
DUSP10, DUSP14, DUSP18, DUSP23, DUSP26, DUSP3, DUSP6, DUSP7, DUSP9, DUT, DXO, DYDC1, DYDC2, DYM, DYNC1LI1, DYNC1LI2, DYNC2H1, DYNC2I1, DYNC2I2, DYNLL2, DYNLRB1, DYNLRB2, DYNLT1, DYNLT2, DYNLT2B,
DYNLT3, DYNLT5, DYRK1A, DYRK3, DZANK1, DZIP3, E2F2, E2F6, E2F7, EAF1, EAF2, EBAG9, ECD, ECE1, ECH1, ECRG4, ECT2L, EDA, EDC3, EDEM2, EDEM3, EDF1, EDN1, EDN3, EDNRA,
EEF1AKMT2, EEF1AKMT3, EEF1B2, EEF1D, EEF1DP3, EEF1G, EEF2KMT, EEFSEC, EEIG1, EEIG2, EEPD1, EFCAB10, EFCAB12, EFCAB13, EFCAB6, EFCAB7, EFCC1, EFEMP2, EFHB, EFHC1, EFHC2, EFHD1, EFHD2, EFL1, EFNA1,
EFNA2, EFNB3, EFR3A, EFS, EFTUD2, EGFEM1P, EGFL6, EGFLAM, EGFR, EHD2, EHHADH, EHMT1, EID1, EID3, EIF1, EIF1AD, EIF2A, EIF2AK2, EIF2AK3, EIF2B1, EIF2B2, EIF2B4, EIF2B5, EIF2S3, EIF3B,
EIF3CL, EIF3D, EIF3F, EIF3I, EIF3J, EIF3K, EIF3L, EIF4B, EIF4E1B, EIF4E2, EIF4EBP1, EIF4EBP3, EIF4ENIF1, EIF4H, EIF5, EIF5A2, EIF6, ELAC1, ELAC2, ELAPOR1, ELAPOR2, ELF3, ELF4, ELFN2, ELMOD1,
ELMOD2, ELMOD3, ELOB, ELOVL2, ELOVL3, ELP1, ELP2, ELP3, ELP4, ELP5, EMB, EMBP1, EMC10, EMC2, EMC3, EMC4, EMC6, EMC7, EMC8, EME1, EMID1, EMILIN2, EMILIN3, EML1, EML5,
EMP2, EMSY, ENAH, ENDOD1, ENDOV, ENHO, ENKD1, ENO4, ENPP1, ENPP2, ENPP4, ENPP5, ENSA, ENTPD2, ENTPD3, ENTPD4, ENTPD5, ENTPD7, ENTR1, ENTREP2, ENY2, EPB41L4A, EPB41L5, EPC1, EPC2,
EPG5, EPHA10, EPHA3, EPHA8, EPHB2, EPHB6, EPHX2, EPHX4, EPN1, EPO, EPS15L1, EPSTI1, ERAL1, ERAP1, ERBB2, ERBIN, ERC1, ERCC1, ERCC3, ERCC4, ERCC6, ERCC6L, ERCC6L2, ERCC6L2-AS1, ERCC8,
EREG, ERG28, ERGIC1, ERGIC2, ERH, ERICH3, ERICH5, ERICH6, ERICH6B, ERLEC1, ERLIN1, ERMAP, ERMARD, ERN1, ERN2, ERO1A, ERP29, ERP44, ERRFI1, ERV3-1, ESAM, ESD, ESPN, ESR2, ESRP1,
ETF1, ETFRF1, ETNK1, ETNPPL, ETV5, ETV6, EVA1C, EVI5L, EWSR1, EXD3, EXO1, EXO5, EXOC1, EXOC2, EXOC3, EXOC3-AS1, EXOC5, EXOC7, EXOC8, EXOSC1, EXOSC10, EXOSC2, EXOSC3, EXOSC4, EXOSC7,
EXOSC9, EXTL2, EYA1, EYA3, EZH2, F13A1, F2R, F3, F5, FA2H, FAAH, FAAH2, FAAP100, FABP3, FABP5, FABP7, FADS3, FADS6, FAF2, FAH, FAHD1, FAHD2A, FAHD2B, FAIM, FAIM2,
FAM110A, FAM110B, FAM110C, FAM110D, FAM111A, FAM114A1, FAM114A2, FAM117B, FAM120B, FAM131C, FAM135A, FAM135B, FAM13A, FAM13C, FAM149A, FAM149B1, FAM151B, FAM156A, FAM161A, FAM161B, FAM162B, FAM167A, FAM168A, FAM168B, FAM174A,
FAM174B, FAM174C, FAM184B, FAM201A, FAM204A, FAM20A, FAM20B, FAM20C, FAM216A, FAM217B, FAM218A, FAM219A, FAM222A, FAM227B, FAM229B, FAM234A, FAM234B, FAM27C, FAM32A, FAM3A, FAM3B, FAM47E, FAM47E-STBD1, FAM50B, FAM53A,
FAM66B, FAM76A, FAM81A, FAM86B1, FAM86C1P, FAM86DP, FAM86EP, FAM89A, FAM91A1, FAN1, FANCA, FANCB, FANCC, FANCD2, FANCE, FANCM, FANK1, FAR1, FARP1, FARS2, FARSB, FASTKD3, FASTKD4, FAT4, FAU,
FAXC, FBF1, FBH1, FBLL1, FBLN2, FBLN5, FBLN7, FBN1, FBN2, FBRSL1, FBXL14, FBXL16, FBXL18, FBXL20, FBXL21P, FBXL3, FBXL5, FBXL6, FBXL8, FBXL9P, FBXO11, FBXO15, FBXO16, FBXO17, FBXO22,
FBXO25, FBXO3, FBXO30, FBXO33, FBXO38, FBXO39, FBXO4, FBXO40, FBXO41, FBXO42, FBXO45, FBXO48, FBXO5, FBXO7, FBXW11, FBXW2, FBXW4, FBXW8, FBXW9, FCF1, FCHO1, FCHSD1, FCHSD2, FCSK, FDXACB1,
FDXR, FECH, FEM1A, FERMT1, FES, FGD3, FGD6, FGF12, FGF14-IT1, FGF23, FGF5, FGFR1OP2, FGFR4, FGL2, FHAD1, FHIP1A, FHIP1B, FHIT, FIBIN, FICD, FIG4, FIGN, FIGNL1, FIP1L1, FIRRM,
FITM2, FIZ1, FKBP10, FKBP11, FKBP15, FKBP8, FKBPL, FKRP, FKTN, FLCN, FLI1, FLJ16779, FLJ30679, FLRT3, FLT3, FLT3LG, FLVCR2, FLYWCH2, FMC1, FMN1, FMO4, FMO5, FMR1, FN1, FN3K,
FN3KRP, FNBP1, FNDC1, FNDC4, FNIP1, FNIP2, FNTA, FOS, FOXA1, FOXA3, FOXB2, FOXD4, FOXE1, FOXF2, FOXG1, FOXI2, FOXK1, FOXN4, FOXO3, FOXO4, FOXQ1, FOXRED1, FOXRED2, FPGT, FPGT-TNNI3K,
FRA10AC1, FRAS1, FREM3, FRG1, FRMD4B, FRMD8, FRMPD1, FRMPD4, FRRS1L, FRY, FRYL, FRZB, FSAF1, FSD1L, FSIP2, FSTL3, FSTL5, FTCDNL1, FTO, FUBP3, FUCA1, FUT9, FXR2, FXYD5, FXYD7,
FYRD1, FZD10, FZD4, FZD9, G0S2, G6PD, GAA, GAB1, GAB2, GAB3, GABARAPL2, GABPA, GABPB1, GABPB1-IT1, GABRA2, GABRD, GABRE, GABRG2, GABRG3, GABRQ, GADD45G, GADL1, GAK, GALK2, GALNS,
GALNT11, GALNT12, GALNT17, GALNT3, GALNT5, GALNT8, GALNT9, GALNTL6, GAN, GAPDH, GAPVD1, GAREM1, GARIN5A, GARRE1, GART, GAS1, GAS2, GAS2L1, GAS2L3, GAS7, GATA2, GATA4, GATA6, GATAD2A, GATAD2B,
GATB, GATC, GATD3, GATM, GBE1, GBGT1, GBX1, GBX2, GCC2, GCGR, GCLM, GCNT2, GCOM1, GDAP1, GDAP1L1, GDAP2, GDF10, GDF7, GDI2, GDPD5, GEM, GEMIN6, GEMIN8, GEN1, GET1,
GFER, GFI1B, GFM2, GFOD2, GFPT1, GFRA2, GFRA3, GFUS, GGA1, GGACT, GGCT, GGH, GGPS1, GH1, GHDC, GHITM, GID4, GIN1, GINM1, GINS2, GINS3, GIPC1, GIPC2, GJA3, GJA4,
GJA5, GJB2, GJB6, GJB7, GJC2, GJC3, GK, GK5, GKAP1, GLB1L, GLCE, GLDC, GLE1, GLI3, GLI4, GLIPR1L2, GLIPR2, GLMN, GLMP, GLOD4, GLP1R, GLRA2, GLRA3, GLRB, GLRX5,
GLT1D1, GLT8D2, GLTP, GLUD2, GLYCTK, GLYR1, GM2A, GMCL1, GMDS, GMEB2, GMNC, GMPPA, GMPPB, GMPR, GMPR2, GNA13, GNAI3, GNAQ, GNAS-AS1, GNAZ, GNB1L, GNB4, GNG11, GNG3, GNL2,
GNL3, GNL3L, GNMT, GNPAT, GNPTAB, GNPTG, GNRHR2, GNS, GOLGA1, GOLGA2, GOLGA3, GOLGA4, GOLGA5, GOLGA7, GOLGA8B, GOLGB1, GOLIM4, GOLM2, GOLPH3L, GOLT1A, GOLT1B, GON7, GORAB, GORASP1, GOSR1,
GOSR2, GOT1, GPALPP1, GPAM, GPAT3, GPAT4, GPATCH11, GPATCH2, GPATCH2L, GPATCH4, GPC1, GPER1, GPHA2, GPKOW, GPN3, GPR101, GPR12, GPR137B, GPR137C, GPR139, GPR150, GPR153, GPR155, GPR157, GPR161,
GPR162, GPR173, GPR19, GPR26, GPR27, GPR3, GPR37, GPR39, GPR6, GPR63, GPR68, GPR75, GPR75-ASB3, GPR78, GPR83, GPRC5A, GPS1, GPS2, GPSM1, GPSM2, GPX1, GPX7, GPX8, GRAMD1A, GRAMD1C,
GRAMD2A, GRB14, GREB1L, GRHL1, GRIA1, GRIA2, GRINA, GRIPAP1, GRK3, GRK6, GRM6, GRM8, GRPEL1, GRPEL2, GRWD1, GSAP, GSG1L, GSK3B, GSS, GSTA4, GSTCD, GSTK1, GSTM1, GSTM2, GSTM4,
GSTO2, GSTT1, GSTZ1, GSX2, GTF2B, GTF2E1, GTF2E2, GTF2F1, GTF2H1, GTF2H2, GTF2H2B, GTF2H2C, GTF2H2C_2, GTF2H3, GTF2H5, GTF2IRD1, GTF2IRD2, GTF2IRD2B, GTF3C1, GTF3C2, GTF3C4, GTF3C5, GTPBP10, GTPBP2, GTPBP4
